microRNA set: kinesin I complex (GO:0016938)
Species: Homo sapiens
Database: miEAA, GO Annotations indirect mature

microRNAs (38):
- hsa-miR-1233-5p
- hsa-miR-1247-5p
- hsa-miR-125b-5p
- hsa-miR-1273h-5p
- hsa-miR-1343-3p
- hsa-miR-149-3p
- hsa-miR-15a-5p
- hsa-miR-15b-5p
- hsa-miR-16-5p
- hsa-miR-184
- hsa-miR-195-5p
- hsa-miR-30b-3p
- hsa-miR-30c-5p
- hsa-miR-331-3p
- hsa-miR-3689a-3p
- hsa-miR-3689b-3p
- hsa-miR-3689c
- hsa-miR-3936
- hsa-miR-4640-5p
- hsa-miR-4726-5p
- hsa-miR-4728-5p
- hsa-miR-484
- hsa-miR-6508-3p
- hsa-miR-6742-3p
- hsa-miR-6778-5p
- hsa-miR-6779-5p
- hsa-miR-6780a-5p
- hsa-miR-6783-3p
- hsa-miR-6785-5p
- hsa-miR-6786-5p
- hsa-miR-6799-5p
- hsa-miR-6825-5p
- hsa-miR-6852-5p
- hsa-miR-6883-5p
- hsa-miR-7106-5p
- hsa-miR-7154-3p
- hsa-miR-92a-3p
- hsa-miR-939-3p
